# type I hypersensitivity

Organism: Mus musculus
Source: Gene Ontology annotations
Aspect: biological process
Evidence codes: ISO sequence orthology

An inflammatory response driven by antigen recognition by antibodies bound to Fc receptors on mast cells or basophils, occurring within minutes after exposure of a sensitized individual to the antigen, and leading to the release of a variety of inflammatory mediators such as histamines.

Genes annotated directly (2):
- Fcer1a (Fc receptor, IgE, high affinity I, alpha polypeptide): involved in, ISO
- Ighe (Immunoglobulin heavy constant epsilon): involved in, ISO

Identifier: GO:0016068
Synonyms: immediate hypersensitivity response
Parent terms: is a hypersensitivity; is a immunoglobulin mediated immune response
